microRNA set: regulation of epidermal cell division (GO:0010482)
Species: Mus musculus
Database: miEAA, GO Annotations indirect mature

microRNAs (15):
mmu-miR-92a-3p, mmu-miR-3082-5p, mmu-miR-3071-5p, mmu-miR-377-3p, mmu-miR-3061-3p, mmu-miR-694, mmu-miR-129-2-3p, mmu-miR-3470b, mmu-miR-3064-3p, mmu-miR-203-3p, mmu-miR-1948-3p, mmu-miR-342-3p, mmu-miR-20a-5p, mmu-miR-1191a, mmu-miR-129-1-3p
